Organism: Mus musculus
Source: miEAA, GO Annotations indirect mature

microRNAs (4):
- mmu-miR-136-5p
- mmu-miR-466f-3p
- mmu-miR-467f
- mmu-miR-669m-3p

microRNA set: peptide deformylase activity (GO:0042586)
